SSPN (Homo sapiens): relations recorded in MSigDB transcription factor motif sets

SSPN has its expression controlled by LHX3; MEF2A; VSX1.